Disease: Epstein-Barr virus infectious disease
Species: Rattus norvegicus
Database: Alliance of Genome Resources disease annotations
Description: A viral infectious disease that has material basis in Human gammaherpesvirus 4 (Lymphocryptovirus humangamma4).
Identifier: DOID:2938
Synonyms: EBV Infection; EBV Infections; Epstein-Barr virus infection; Epstein-Barr Virus Infections; Human Herpes Virus 4 Infections; Human Herpesvirus 4 Infections
Parent terms: is a Herpesviridae Infections; is a Tumor Virus Infections
Child terms with annotated genes: X-linked immunodeficiency with magnesium defect, Epstein-Barr virus infection, and neoplasia (1); infectious mononucleosis (10); Burkitt lymphoma (8)
Evidence codes: IEA electronic annotation

Associated genes (10):
- Tp73 (tumor protein p73): implicated via orthology, IEA based on TP73 (Hsa)
- Fgfr2 (fibroblast growth factor receptor 2): implicated via orthology, IEA based on FGFR2 (Hsa)
- Foxp3 (forkhead box P3): marker via orthology, IEA based on FOXP3 (Hsa)
- Pten (phosphatase and tensin homolog): implicated via orthology, IEA based on PTEN (Hsa)
- RT1-Hb-ps1 (RT1 class II, locus Hb, pseudogene 1): implicated via orthology, IEA based on HLA-DPB1 (Hsa)
- Cd163 (CD163 molecule): marker via orthology, IEA based on CD163 (Hsa)
- Mir146a (microRNA 146a): marker via orthology, IEA based on MIR146A (Hsa)
- Cd68 (Cd68 molecule): marker via orthology, IEA based on CD68 (Hsa)
- Itgb2 (integrin subunit beta 2): marker via orthology, IEA based on ITGB2 (Hsa)
- Aicda (activation-induced cytidine deaminase): marker via orthology, IEA based on AICDA (Hsa)

Further genes annotated to more specific terms (18):
- Bcl2l2 (Bcl2-like 2)
- Btk (Bruton tyrosine kinase)
- Calr (calreticulin)
- Cd40 (CD40 molecule)
- Cd79b (CD79b molecule)
- Fas (Fas cell surface death receptor)
- Faslg (Fas ligand)
- Gstm1 (glutathione S-transferase mu 1)
- Gstm2 (glutathione S-transferase mu 2)
- Gstt1 (glutathione S-transferase theta 1)
- Il27 (interleukin 27)
- Magt1 (magnesium transporter 1)
- Mir21 (microRNA 21)
- Mir23b (microRNA 23b)
- Myc (MYC proto-oncogene, bHLH transcription factor)
- RT1-Db1 (RT1 class II, locus Db1)
- RT1-Db2 (RT1 class II, locus Db2)
- Sod2 (superoxide dismutase 2)
